microRNA set: AMPK signaling pathway
Species: Homo sapiens
Database: miEAA, KEGG mature

microRNAs (1657):
hsa-let-7a-2-3p, hsa-let-7a-3p, hsa-let-7a-5p, hsa-let-7b-3p, hsa-let-7b-5p, hsa-let-7c-3p, hsa-let-7c-5p, hsa-let-7d-5p, hsa-let-7e-5p, hsa-let-7f-1-3p, hsa-let-7f-2-3p, hsa-let-7f-5p, hsa-let-7g-3p, hsa-let-7g-5p, hsa-let-7i-5p, hsa-miR-1-3p, hsa-miR-1-5p, hsa-miR-100-3p, hsa-miR-100-5p, hsa-miR-101-3p, hsa-miR-101-5p, hsa-miR-103a-3p, hsa-miR-105-5p, hsa-miR-106a-3p, hsa-miR-106a-5p,
hsa-miR-106b-3p, hsa-miR-106b-5p, hsa-miR-107, hsa-miR-10a-3p, hsa-miR-10a-5p, hsa-miR-10b-3p, hsa-miR-10b-5p, hsa-miR-1178-3p, hsa-miR-1179, hsa-miR-1183, hsa-miR-1184, hsa-miR-1185-1-3p, hsa-miR-1185-2-3p, hsa-miR-1185-5p, hsa-miR-1193, hsa-miR-1197, hsa-miR-1199-3p, hsa-miR-1199-5p, hsa-miR-1202, hsa-miR-1205, hsa-miR-1206, hsa-miR-1207-3p, hsa-miR-1207-5p, hsa-miR-122-5p, hsa-miR-1224-3p,
hsa-miR-1224-5p, hsa-miR-1225-5p, hsa-miR-1226-3p, hsa-miR-1226-5p, hsa-miR-1228-3p, hsa-miR-1229-3p, hsa-miR-122b-3p, hsa-miR-1233-5p, hsa-miR-1234-3p, hsa-miR-1236-3p, hsa-miR-1237-5p, hsa-miR-124-3p, hsa-miR-1243, hsa-miR-1244, hsa-miR-1245b-3p, hsa-miR-1247-3p, hsa-miR-1249-5p, hsa-miR-1250-3p, hsa-miR-1251-3p, hsa-miR-1251-5p, hsa-miR-1253, hsa-miR-1255b-2-3p, hsa-miR-1257, hsa-miR-125a-3p, hsa-miR-125a-5p,
hsa-miR-125b-1-3p, hsa-miR-125b-2-3p, hsa-miR-125b-5p, hsa-miR-126-3p, hsa-miR-126-5p, hsa-miR-1260a, hsa-miR-1260b, hsa-miR-1262, hsa-miR-1264, hsa-miR-1265, hsa-miR-1266-5p, hsa-miR-1268a, hsa-miR-1269a, hsa-miR-1269b, hsa-miR-127-5p, hsa-miR-1271-3p, hsa-miR-1271-5p, hsa-miR-1272, hsa-miR-1273h-3p, hsa-miR-1273h-5p, hsa-miR-1275, hsa-miR-1276, hsa-miR-1277-5p, hsa-miR-1279, hsa-miR-128-3p,
hsa-miR-1282, hsa-miR-1285-3p, hsa-miR-1286, hsa-miR-1288-3p, hsa-miR-1288-5p, hsa-miR-1289, hsa-miR-129-1-3p, hsa-miR-129-2-3p, hsa-miR-129-5p, hsa-miR-1291, hsa-miR-1292-5p, hsa-miR-1293, hsa-miR-1294, hsa-miR-1295b-3p, hsa-miR-1295b-5p, hsa-miR-1296-3p, hsa-miR-1296-5p, hsa-miR-1297, hsa-miR-1298-3p, hsa-miR-1298-5p, hsa-miR-1299, hsa-miR-1301-3p, hsa-miR-1301-5p, hsa-miR-1303, hsa-miR-1304-3p,
hsa-miR-1304-5p, hsa-miR-1305, hsa-miR-1307-3p, hsa-miR-130a-3p, hsa-miR-130b-3p, hsa-miR-130b-5p, hsa-miR-132-3p, hsa-miR-132-5p, hsa-miR-1321, hsa-miR-1322, hsa-miR-1324, hsa-miR-133a-3p, hsa-miR-133b, hsa-miR-134-3p, hsa-miR-1343-3p, hsa-miR-1343-5p, hsa-miR-135a-5p, hsa-miR-135b-5p, hsa-miR-136-3p, hsa-miR-137-3p, hsa-miR-138-2-3p, hsa-miR-138-5p, hsa-miR-139-3p, hsa-miR-139-5p, hsa-miR-140-3p,
hsa-miR-140-5p, hsa-miR-141-3p, hsa-miR-142-3p, hsa-miR-142-5p, hsa-miR-143-3p, hsa-miR-143-5p, hsa-miR-144-3p, hsa-miR-145-3p, hsa-miR-145-5p, hsa-miR-1468-3p, hsa-miR-146a-3p, hsa-miR-146a-5p, hsa-miR-146b-3p, hsa-miR-146b-5p, hsa-miR-147a, hsa-miR-148a-3p, hsa-miR-148a-5p, hsa-miR-148b-3p, hsa-miR-149-3p, hsa-miR-149-5p, hsa-miR-150-3p, hsa-miR-150-5p, hsa-miR-151a-5p, hsa-miR-151b, hsa-miR-152-3p,
hsa-miR-153-3p, hsa-miR-153-5p, hsa-miR-154-3p, hsa-miR-154-5p, hsa-miR-155-3p, hsa-miR-155-5p, hsa-miR-1587, hsa-miR-15a-5p, hsa-miR-15b-3p, hsa-miR-15b-5p, hsa-miR-16-1-3p, hsa-miR-16-2-3p, hsa-miR-16-5p, hsa-miR-17-3p, hsa-miR-17-5p, hsa-miR-181a-5p, hsa-miR-181b-5p, hsa-miR-181c-3p, hsa-miR-181c-5p, hsa-miR-181d-5p, hsa-miR-182-3p, hsa-miR-182-5p, hsa-miR-1825, hsa-miR-1827, hsa-miR-183-5p,
hsa-miR-184, hsa-miR-185-3p, hsa-miR-185-5p, hsa-miR-186-3p, hsa-miR-186-5p, hsa-miR-187-5p, hsa-miR-188-3p, hsa-miR-188-5p, hsa-miR-18a-3p, hsa-miR-18a-5p, hsa-miR-18b-5p, hsa-miR-1908-5p, hsa-miR-1909-3p, hsa-miR-190a-3p, hsa-miR-190a-5p, hsa-miR-190b-5p, hsa-miR-191-5p, hsa-miR-1910-3p, hsa-miR-1912-3p, hsa-miR-1913, hsa-miR-1914-3p, hsa-miR-1914-5p, hsa-miR-1915-5p, hsa-miR-192-3p, hsa-miR-192-5p,
hsa-miR-193a-3p, hsa-miR-193a-5p, hsa-miR-193b-3p, hsa-miR-194-3p, hsa-miR-194-5p, hsa-miR-195-3p, hsa-miR-195-5p, hsa-miR-196a-3p, hsa-miR-196a-5p, hsa-miR-196b-3p, hsa-miR-196b-5p, hsa-miR-197-3p, hsa-miR-1976, hsa-miR-198, hsa-miR-199a-3p, hsa-miR-199a-5p, hsa-miR-199b-5p, hsa-miR-19a-3p, hsa-miR-19b-1-5p, hsa-miR-19b-3p, hsa-miR-200a-3p, hsa-miR-200b-3p, hsa-miR-200c-3p, hsa-miR-202-3p, hsa-miR-202-5p,
hsa-miR-203a-3p, hsa-miR-203a-5p, hsa-miR-203b-5p, hsa-miR-204-3p, hsa-miR-204-5p, hsa-miR-205-5p, hsa-miR-2053, hsa-miR-2054, hsa-miR-206, hsa-miR-208a-3p, hsa-miR-208a-5p, hsa-miR-208b-3p, hsa-miR-208b-5p, hsa-miR-20a-3p, hsa-miR-20a-5p, hsa-miR-20b-5p, hsa-miR-21-3p, hsa-miR-21-5p, hsa-miR-211-3p, hsa-miR-211-5p, hsa-miR-2110, hsa-miR-2115-3p, hsa-miR-2116-3p, hsa-miR-2117, hsa-miR-212-3p,
hsa-miR-212-5p, hsa-miR-214-5p, hsa-miR-215-3p, hsa-miR-215-5p, hsa-miR-216a-3p, hsa-miR-216a-5p, hsa-miR-216b-3p, hsa-miR-216b-5p, hsa-miR-217-5p, hsa-miR-218-1-3p, hsa-miR-218-2-3p, hsa-miR-218-5p, hsa-miR-219a-2-3p, hsa-miR-22-3p, hsa-miR-221-3p, hsa-miR-222-3p, hsa-miR-223-3p, hsa-miR-223-5p, hsa-miR-224-3p, hsa-miR-224-5p, hsa-miR-2276-5p, hsa-miR-2277-3p, hsa-miR-2355-5p, hsa-miR-2392, hsa-miR-23a-3p,
hsa-miR-23a-5p, hsa-miR-23b-3p, hsa-miR-23b-5p, hsa-miR-23c, hsa-miR-24-1-5p, hsa-miR-24-3p, hsa-miR-2467-3p, hsa-miR-25-3p, hsa-miR-25-5p, hsa-miR-2681-5p, hsa-miR-2682-5p, hsa-miR-26a-1-3p, hsa-miR-26a-5p, hsa-miR-26b-3p, hsa-miR-26b-5p, hsa-miR-27a-3p, hsa-miR-27a-5p, hsa-miR-27b-3p, hsa-miR-27b-5p, hsa-miR-28-5p, hsa-miR-2861, hsa-miR-296-3p, hsa-miR-296-5p, hsa-miR-297, hsa-miR-298,
hsa-miR-299-3p, hsa-miR-299-5p, hsa-miR-29a-3p, hsa-miR-29b-1-5p, hsa-miR-29b-2-5p, hsa-miR-29b-3p, hsa-miR-29c-3p, hsa-miR-29c-5p, hsa-miR-300, hsa-miR-301a-3p, hsa-miR-301a-5p, hsa-miR-301b-3p, hsa-miR-301b-5p, hsa-miR-302a-3p, hsa-miR-302a-5p, hsa-miR-302b-3p, hsa-miR-302b-5p, hsa-miR-302c-3p, hsa-miR-302c-5p, hsa-miR-302d-3p, hsa-miR-302d-5p, hsa-miR-302e, hsa-miR-3064-3p, hsa-miR-3065-5p, hsa-miR-3074-5p,
hsa-miR-30a-5p, hsa-miR-30b-3p, hsa-miR-30b-5p, hsa-miR-30c-1-3p, hsa-miR-30c-2-3p, hsa-miR-30c-5p, hsa-miR-30d-5p, hsa-miR-30e-3p, hsa-miR-30e-5p, hsa-miR-31-3p, hsa-miR-31-5p, hsa-miR-3116, hsa-miR-3117-3p, hsa-miR-3119, hsa-miR-3120-3p, hsa-miR-3121-3p, hsa-miR-3121-5p, hsa-miR-3122, hsa-miR-3123, hsa-miR-3124-3p, hsa-miR-3125, hsa-miR-3126-5p, hsa-miR-3127-5p, hsa-miR-3130-3p, hsa-miR-3130-5p,
hsa-miR-3133, hsa-miR-3134, hsa-miR-3135a, hsa-miR-3135b, hsa-miR-3136-5p, hsa-miR-3138, hsa-miR-3140-5p, hsa-miR-3141, hsa-miR-3145-3p, hsa-miR-3145-5p, hsa-miR-3147, hsa-miR-3148, hsa-miR-3149, hsa-miR-3150a-3p, hsa-miR-3150b-3p, hsa-miR-3152-3p, hsa-miR-3153, hsa-miR-3156-3p, hsa-miR-3157-5p, hsa-miR-3158-5p, hsa-miR-3160-3p, hsa-miR-3160-5p, hsa-miR-3161, hsa-miR-3163, hsa-miR-3165,
hsa-miR-3166, hsa-miR-3169, hsa-miR-3170, hsa-miR-3173-3p, hsa-miR-3173-5p, hsa-miR-3174, hsa-miR-3175, hsa-miR-3177-3p, hsa-miR-3177-5p, hsa-miR-3178, hsa-miR-3179, hsa-miR-3180, hsa-miR-3180-3p, hsa-miR-3180-5p, hsa-miR-3182, hsa-miR-3183, hsa-miR-3184-5p, hsa-miR-3185, hsa-miR-3187-3p, hsa-miR-3187-5p, hsa-miR-3188, hsa-miR-3189-5p, hsa-miR-3190-3p, hsa-miR-3190-5p, hsa-miR-3191-3p,
hsa-miR-3191-5p, hsa-miR-3192-5p, hsa-miR-3194-3p, hsa-miR-3194-5p, hsa-miR-3196, hsa-miR-3197, hsa-miR-3198, hsa-miR-32-3p, hsa-miR-32-5p, hsa-miR-3200-5p, hsa-miR-3202, hsa-miR-320a-3p, hsa-miR-320b, hsa-miR-320c, hsa-miR-320d, hsa-miR-320e, hsa-miR-323a-5p, hsa-miR-323b-3p, hsa-miR-323b-5p, hsa-miR-324-3p, hsa-miR-324-5p, hsa-miR-325, hsa-miR-326, hsa-miR-328-3p, hsa-miR-328-5p,
hsa-miR-329-3p, hsa-miR-329-5p, hsa-miR-330-3p, hsa-miR-330-5p, hsa-miR-331-3p, hsa-miR-335-3p, hsa-miR-335-5p, hsa-miR-338-3p, hsa-miR-339-3p, hsa-miR-339-5p, hsa-miR-33a-3p, hsa-miR-33a-5p, hsa-miR-33b-5p, hsa-miR-340-3p, hsa-miR-340-5p, hsa-miR-342-3p, hsa-miR-342-5p, hsa-miR-345-3p, hsa-miR-346, hsa-miR-34a-3p, hsa-miR-34a-5p, hsa-miR-34b-3p, hsa-miR-34b-5p, hsa-miR-34c-3p, hsa-miR-34c-5p,
hsa-miR-3529-3p, hsa-miR-3605-5p, hsa-miR-3606-3p, hsa-miR-3609, hsa-miR-361-3p, hsa-miR-361-5p, hsa-miR-3611, hsa-miR-3612, hsa-miR-3613-3p, hsa-miR-3613-5p, hsa-miR-3617-3p, hsa-miR-362-3p, hsa-miR-362-5p, hsa-miR-3620-5p, hsa-miR-3622a-3p, hsa-miR-3622b-3p, hsa-miR-363-3p, hsa-miR-363-5p, hsa-miR-3646, hsa-miR-3648, hsa-miR-3650, hsa-miR-3652, hsa-miR-3657, hsa-miR-3658, hsa-miR-3659,
hsa-miR-365a-3p, hsa-miR-365b-3p, hsa-miR-3660, hsa-miR-3661, hsa-miR-3662, hsa-miR-3663-5p, hsa-miR-3664-3p, hsa-miR-3664-5p, hsa-miR-3666, hsa-miR-3667-3p, hsa-miR-3668, hsa-miR-367-3p, hsa-miR-3671, hsa-miR-3675-5p, hsa-miR-3677-3p, hsa-miR-3678-3p, hsa-miR-3678-5p, hsa-miR-3679-5p, hsa-miR-3680-3p, hsa-miR-3681-3p, hsa-miR-3681-5p, hsa-miR-3682-5p, hsa-miR-3685, hsa-miR-3688-3p, hsa-miR-3689a-3p,
hsa-miR-3689b-3p, hsa-miR-3689c, hsa-miR-3689d, hsa-miR-369-3p, hsa-miR-3690, hsa-miR-3691-5p, hsa-miR-3692-3p, hsa-miR-3692-5p, hsa-miR-370-3p, hsa-miR-3714, hsa-miR-371b-3p, hsa-miR-372-3p, hsa-miR-373-3p, hsa-miR-374a-3p, hsa-miR-374a-5p, hsa-miR-374b-5p, hsa-miR-374c-3p, hsa-miR-375-3p, hsa-miR-376a-3p, hsa-miR-376a-5p, hsa-miR-376c-3p, hsa-miR-377-3p, hsa-miR-377-5p, hsa-miR-378a-3p, hsa-miR-378a-5p,
hsa-miR-378b, hsa-miR-378c, hsa-miR-378d, hsa-miR-378e, hsa-miR-378f, hsa-miR-378h, hsa-miR-378i, hsa-miR-379-3p, hsa-miR-380-3p, hsa-miR-380-5p, hsa-miR-381-3p, hsa-miR-382-3p, hsa-miR-382-5p, hsa-miR-383-3p, hsa-miR-383-5p, hsa-miR-384, hsa-miR-3907, hsa-miR-3908, hsa-miR-3910, hsa-miR-3911, hsa-miR-3913-3p, hsa-miR-3913-5p, hsa-miR-3914, hsa-miR-3916, hsa-miR-3918,
hsa-miR-3919, hsa-miR-3921, hsa-miR-3922-5p, hsa-miR-3923, hsa-miR-3924, hsa-miR-3925-3p, hsa-miR-3925-5p, hsa-miR-3926, hsa-miR-3927-3p, hsa-miR-3927-5p, hsa-miR-3928-5p, hsa-miR-3929, hsa-miR-3934-3p, hsa-miR-3935, hsa-miR-3936, hsa-miR-3938, hsa-miR-3940-3p, hsa-miR-3940-5p, hsa-miR-3941, hsa-miR-3942-3p, hsa-miR-3942-5p, hsa-miR-3943, hsa-miR-3944-5p, hsa-miR-3972, hsa-miR-3973,
hsa-miR-3976, hsa-miR-3977, hsa-miR-3978, hsa-miR-409-3p, hsa-miR-409-5p, hsa-miR-410-3p, hsa-miR-410-5p, hsa-miR-411-3p, hsa-miR-412-3p, hsa-miR-421, hsa-miR-422a, hsa-miR-423-3p, hsa-miR-423-5p, hsa-miR-424-3p, hsa-miR-424-5p, hsa-miR-425-3p, hsa-miR-425-5p, hsa-miR-4251, hsa-miR-4252, hsa-miR-4254, hsa-miR-4257, hsa-miR-4258, hsa-miR-4260, hsa-miR-4261, hsa-miR-4262,
hsa-miR-4263, hsa-miR-4264, hsa-miR-4265, hsa-miR-4267, hsa-miR-4270, hsa-miR-4271, hsa-miR-4272, hsa-miR-4273, hsa-miR-4274, hsa-miR-4275, hsa-miR-4277, hsa-miR-4279, hsa-miR-4280, hsa-miR-4281, hsa-miR-4282, hsa-miR-4283, hsa-miR-4284, hsa-miR-4286, hsa-miR-4288, hsa-miR-429, hsa-miR-4290, hsa-miR-4293, hsa-miR-4294, hsa-miR-4295, hsa-miR-4296,
hsa-miR-4299, hsa-miR-4300, hsa-miR-4301, hsa-miR-4305, hsa-miR-4306, hsa-miR-4307, hsa-miR-4308, hsa-miR-4309, hsa-miR-431-3p, hsa-miR-4310, hsa-miR-4311, hsa-miR-4314, hsa-miR-4317, hsa-miR-4319, hsa-miR-432-3p, hsa-miR-432-5p, hsa-miR-4322, hsa-miR-4325, hsa-miR-4327, hsa-miR-4328, hsa-miR-4329, hsa-miR-433-3p, hsa-miR-4330, hsa-miR-4418, hsa-miR-4421,
hsa-miR-4422, hsa-miR-4423-3p, hsa-miR-4424, hsa-miR-4425, hsa-miR-4426, hsa-miR-4427, hsa-miR-4428, hsa-miR-4429, hsa-miR-4430, hsa-miR-4433a-3p, hsa-miR-4433a-5p, hsa-miR-4433b-3p, hsa-miR-4433b-5p, hsa-miR-4436a, hsa-miR-4436b-3p, hsa-miR-4436b-5p, hsa-miR-4438, hsa-miR-4439, hsa-miR-4440, hsa-miR-4441, hsa-miR-4443, hsa-miR-4446-3p, hsa-miR-4446-5p, hsa-miR-4447, hsa-miR-4449,
hsa-miR-4450, hsa-miR-4452, hsa-miR-4455, hsa-miR-4456, hsa-miR-4457, hsa-miR-4458, hsa-miR-4464, hsa-miR-4465, hsa-miR-4466, hsa-miR-4468, hsa-miR-4469, hsa-miR-4471, hsa-miR-4472, hsa-miR-4474-3p, hsa-miR-4474-5p, hsa-miR-4477a, hsa-miR-4477b, hsa-miR-4478, hsa-miR-448, hsa-miR-4480, hsa-miR-4481, hsa-miR-4482-3p, hsa-miR-4482-5p, hsa-miR-4483, hsa-miR-4485-5p,
hsa-miR-4487, hsa-miR-4488, hsa-miR-4489, hsa-miR-4491, hsa-miR-4492, hsa-miR-4495, hsa-miR-4496, hsa-miR-4498, hsa-miR-449a, hsa-miR-449b-5p, hsa-miR-449c-5p, hsa-miR-4500, hsa-miR-4501, hsa-miR-4502, hsa-miR-4504, hsa-miR-4508, hsa-miR-450a-1-3p, hsa-miR-450a-2-3p, hsa-miR-450b-5p, hsa-miR-4510, hsa-miR-4511, hsa-miR-4512, hsa-miR-4513, hsa-miR-4515, hsa-miR-4517,
hsa-miR-4518, hsa-miR-451a, hsa-miR-451b, hsa-miR-452-5p, hsa-miR-4520-2-3p, hsa-miR-4520-3p, hsa-miR-4522, hsa-miR-4524a-3p, hsa-miR-4524a-5p, hsa-miR-4524b-3p, hsa-miR-4524b-5p, hsa-miR-4525, hsa-miR-4526, hsa-miR-4527, hsa-miR-4529-3p, hsa-miR-4529-5p, hsa-miR-4530, hsa-miR-4533, hsa-miR-4534, hsa-miR-4535, hsa-miR-4536-3p, hsa-miR-4536-5p, hsa-miR-4537, hsa-miR-4539, hsa-miR-454-3p,
hsa-miR-455-3p, hsa-miR-455-5p, hsa-miR-4632-5p, hsa-miR-4633-3p, hsa-miR-4635, hsa-miR-4636, hsa-miR-4637, hsa-miR-4638-3p, hsa-miR-4638-5p, hsa-miR-4639-3p, hsa-miR-4639-5p, hsa-miR-4640-5p, hsa-miR-4641, hsa-miR-4643, hsa-miR-4644, hsa-miR-4646-3p, hsa-miR-4646-5p, hsa-miR-4647, hsa-miR-4648, hsa-miR-4649-3p, hsa-miR-4651, hsa-miR-4652-3p, hsa-miR-4653-5p, hsa-miR-4654, hsa-miR-4655-5p,
hsa-miR-4656, hsa-miR-4657, hsa-miR-4658, hsa-miR-4659a-3p, hsa-miR-4659a-5p, hsa-miR-4659b-3p, hsa-miR-4659b-5p, hsa-miR-466, hsa-miR-4660, hsa-miR-4661-3p, hsa-miR-4662a-3p, hsa-miR-4662b, hsa-miR-4663, hsa-miR-4664-5p, hsa-miR-4665-5p, hsa-miR-4666a-3p, hsa-miR-4666a-5p, hsa-miR-4666b, hsa-miR-4667-3p, hsa-miR-4668-3p, hsa-miR-4668-5p, hsa-miR-4670-3p, hsa-miR-4670-5p, hsa-miR-4672, hsa-miR-4675,
hsa-miR-4676-3p, hsa-miR-4676-5p, hsa-miR-4677-3p, hsa-miR-4679, hsa-miR-4680-3p, hsa-miR-4680-5p, hsa-miR-4682, hsa-miR-4685-5p, hsa-miR-4686, hsa-miR-4689, hsa-miR-4690-3p, hsa-miR-4691-3p, hsa-miR-4691-5p, hsa-miR-4693-3p, hsa-miR-4694-3p, hsa-miR-4695-5p, hsa-miR-4696, hsa-miR-4697-5p, hsa-miR-4698, hsa-miR-4699-5p, hsa-miR-4700-3p, hsa-miR-4701-3p, hsa-miR-4701-5p, hsa-miR-4703-3p, hsa-miR-4703-5p,
hsa-miR-4704-3p, hsa-miR-4706, hsa-miR-4707-3p, hsa-miR-4708-5p, hsa-miR-4709-3p, hsa-miR-4709-5p, hsa-miR-4710, hsa-miR-4711-3p, hsa-miR-4711-5p, hsa-miR-4712-3p, hsa-miR-4713-5p, hsa-miR-4714-3p, hsa-miR-4715-3p, hsa-miR-4715-5p, hsa-miR-4716-3p, hsa-miR-4717-5p, hsa-miR-4719, hsa-miR-4720-3p, hsa-miR-4721, hsa-miR-4722-3p, hsa-miR-4722-5p, hsa-miR-4723-3p, hsa-miR-4723-5p, hsa-miR-4725-3p, hsa-miR-4725-5p,
hsa-miR-4726-3p, hsa-miR-4726-5p, hsa-miR-4727-5p, hsa-miR-4728-5p, hsa-miR-4729, hsa-miR-4731-3p, hsa-miR-4731-5p, hsa-miR-4732-3p, hsa-miR-4733-3p, hsa-miR-4733-5p, hsa-miR-4735-3p, hsa-miR-4735-5p, hsa-miR-4739, hsa-miR-4740-5p, hsa-miR-4741, hsa-miR-4742-3p, hsa-miR-4743-3p, hsa-miR-4743-5p, hsa-miR-4745-5p, hsa-miR-4746-3p, hsa-miR-4746-5p, hsa-miR-4747-3p, hsa-miR-4747-5p, hsa-miR-4748, hsa-miR-4749-3p,
hsa-miR-4749-5p, hsa-miR-4753-3p, hsa-miR-4753-5p, hsa-miR-4755-3p, hsa-miR-4755-5p, hsa-miR-4756-3p, hsa-miR-4756-5p, hsa-miR-4757-3p, hsa-miR-4757-5p, hsa-miR-4758-3p, hsa-miR-4759, hsa-miR-4760-3p, hsa-miR-4760-5p, hsa-miR-4761-5p, hsa-miR-4762-5p, hsa-miR-4763-3p, hsa-miR-4763-5p, hsa-miR-4766-3p, hsa-miR-4767, hsa-miR-4768-3p, hsa-miR-4768-5p, hsa-miR-4769-3p, hsa-miR-4769-5p, hsa-miR-4770, hsa-miR-4771,
hsa-miR-4772-3p, hsa-miR-4774-3p, hsa-miR-4775, hsa-miR-4776-3p, hsa-miR-4777-3p, hsa-miR-4777-5p, hsa-miR-4779, hsa-miR-4781-3p, hsa-miR-4782-5p, hsa-miR-4784, hsa-miR-4786-3p, hsa-miR-4786-5p, hsa-miR-4789-3p, hsa-miR-4789-5p, hsa-miR-4790-3p, hsa-miR-4793-3p, hsa-miR-4793-5p, hsa-miR-4795-3p, hsa-miR-4795-5p, hsa-miR-4796-3p, hsa-miR-4797-3p, hsa-miR-4797-5p, hsa-miR-4800-5p, hsa-miR-4801, hsa-miR-4803,
hsa-miR-4804-3p, hsa-miR-483-3p, hsa-miR-484, hsa-miR-485-3p, hsa-miR-485-5p, hsa-miR-486-3p, hsa-miR-486-5p, hsa-miR-487a-3p, hsa-miR-487a-5p, hsa-miR-487b-5p, hsa-miR-488-3p, hsa-miR-488-5p, hsa-miR-489-3p, hsa-miR-490-3p, hsa-miR-490-5p, hsa-miR-491-3p, hsa-miR-491-5p, hsa-miR-492, hsa-miR-493-5p, hsa-miR-494-3p, hsa-miR-494-5p, hsa-miR-495-3p, hsa-miR-495-5p, hsa-miR-496, hsa-miR-497-5p,
hsa-miR-498-5p, hsa-miR-499a-3p, hsa-miR-499a-5p, hsa-miR-499b-3p, hsa-miR-499b-5p, hsa-miR-5000-3p, hsa-miR-5000-5p, hsa-miR-5001-3p, hsa-miR-5001-5p, hsa-miR-5002-5p, hsa-miR-5003-5p, hsa-miR-5004-5p, hsa-miR-5006-3p, hsa-miR-5006-5p, hsa-miR-5007-3p, hsa-miR-5007-5p, hsa-miR-5009-3p, hsa-miR-500a-3p, hsa-miR-500a-5p, hsa-miR-500b-3p, hsa-miR-500b-5p, hsa-miR-501-5p, hsa-miR-5010-3p, hsa-miR-5010-5p, hsa-miR-5011-5p,
hsa-miR-502-5p, hsa-miR-503-5p, hsa-miR-504-3p, hsa-miR-5047, hsa-miR-505-3p, hsa-miR-505-5p, hsa-miR-507, hsa-miR-508-5p, hsa-miR-5087, hsa-miR-5089-5p, hsa-miR-509-3-5p, hsa-miR-509-3p, hsa-miR-509-5p, hsa-miR-5090, hsa-miR-5093, hsa-miR-5094, hsa-miR-510-3p, hsa-miR-510-5p, hsa-miR-5100, hsa-miR-511-3p, hsa-miR-511-5p, hsa-miR-512-3p, hsa-miR-513a-3p, hsa-miR-513a-5p, hsa-miR-513c-3p,
hsa-miR-513c-5p, hsa-miR-514a-5p, hsa-miR-514b-5p, hsa-miR-515-5p, hsa-miR-516b-5p, hsa-miR-517-5p, hsa-miR-5186, hsa-miR-5187-3p, hsa-miR-5189-5p, hsa-miR-518a-5p, hsa-miR-518c-5p, hsa-miR-518d-5p, hsa-miR-518e-5p, hsa-miR-518f-5p, hsa-miR-5190, hsa-miR-5192, hsa-miR-5193, hsa-miR-5194, hsa-miR-5195-5p, hsa-miR-5196-3p, hsa-miR-5196-5p, hsa-miR-5197-3p, hsa-miR-519a-3p, hsa-miR-519a-5p, hsa-miR-519b-3p,
hsa-miR-519b-5p, hsa-miR-519c-3p, hsa-miR-519c-5p, hsa-miR-519d-3p, hsa-miR-519d-5p, hsa-miR-519e-5p, hsa-miR-520a-3p, hsa-miR-520a-5p, hsa-miR-520b-3p, hsa-miR-520c-3p, hsa-miR-520c-5p, hsa-miR-520d-3p, hsa-miR-520d-5p, hsa-miR-520e-3p, hsa-miR-520f-3p, hsa-miR-520g-3p, hsa-miR-520g-5p, hsa-miR-520h, hsa-miR-522-3p, hsa-miR-522-5p, hsa-miR-523-5p, hsa-miR-524-5p, hsa-miR-525-5p, hsa-miR-526a-5p, hsa-miR-526b-3p,
hsa-miR-526b-5p, hsa-miR-527, hsa-miR-532-3p, hsa-miR-532-5p, hsa-miR-539-3p, hsa-miR-539-5p, hsa-miR-541-3p, hsa-miR-541-5p, hsa-miR-542-3p, hsa-miR-542-5p, hsa-miR-543, hsa-miR-544a, hsa-miR-544b, hsa-miR-545-3p, hsa-miR-548a-3p, hsa-miR-548aa, hsa-miR-548ac, hsa-miR-548ae-3p, hsa-miR-548ah-3p, hsa-miR-548ah-5p, hsa-miR-548aj-3p, hsa-miR-548aj-5p, hsa-miR-548am-3p, hsa-miR-548an, hsa-miR-548ao-3p,
hsa-miR-548ao-5p, hsa-miR-548ap-3p, hsa-miR-548aq-3p, hsa-miR-548ar-3p, hsa-miR-548as-3p, hsa-miR-548at-5p, hsa-miR-548au-3p, hsa-miR-548av-3p, hsa-miR-548av-5p, hsa-miR-548aw, hsa-miR-548ax, hsa-miR-548az-3p, hsa-miR-548az-5p, hsa-miR-548b-3p, hsa-miR-548bb-3p, hsa-miR-548c-3p, hsa-miR-548d-3p, hsa-miR-548e-3p, hsa-miR-548e-5p, hsa-miR-548f-3p, hsa-miR-548f-5p, hsa-miR-548g-3p, hsa-miR-548g-5p, hsa-miR-548h-3p, hsa-miR-548j-3p,
hsa-miR-548k, hsa-miR-548l, hsa-miR-548n, hsa-miR-548q, hsa-miR-548s, hsa-miR-548t-3p, hsa-miR-548t-5p, hsa-miR-548u, hsa-miR-548v, hsa-miR-548x-3p, hsa-miR-548x-5p, hsa-miR-548z, hsa-miR-549a-3p, hsa-miR-550a-3-5p, hsa-miR-550a-5p, hsa-miR-550b-2-5p, hsa-miR-551b-5p, hsa-miR-552-3p, hsa-miR-552-5p, hsa-miR-553, hsa-miR-555, hsa-miR-556-5p, hsa-miR-557, hsa-miR-5571-3p, hsa-miR-5572,
hsa-miR-5579-3p, hsa-miR-558, hsa-miR-5580-3p, hsa-miR-5581-3p, hsa-miR-5582-3p, hsa-miR-5582-5p, hsa-miR-5583-3p, hsa-miR-5584-5p, hsa-miR-5585-3p, hsa-miR-5586-3p, hsa-miR-5586-5p, hsa-miR-5587-5p, hsa-miR-5589-3p, hsa-miR-5589-5p, hsa-miR-5590-3p, hsa-miR-5590-5p, hsa-miR-5591-3p, hsa-miR-5591-5p, hsa-miR-561-3p, hsa-miR-562, hsa-miR-563, hsa-miR-564, hsa-miR-567, hsa-miR-5680, hsa-miR-5681a,
hsa-miR-5683, hsa-miR-5685, hsa-miR-5687, hsa-miR-5688, hsa-miR-569, hsa-miR-5691, hsa-miR-5692a, hsa-miR-5692b, hsa-miR-5692c, hsa-miR-5693, hsa-miR-5695, hsa-miR-5696, hsa-miR-5697, hsa-miR-5698, hsa-miR-5699-3p, hsa-miR-5699-5p, hsa-miR-570-3p, hsa-miR-5702, hsa-miR-5706, hsa-miR-5707, hsa-miR-574-5p, hsa-miR-575, hsa-miR-576-3p, hsa-miR-576-5p, hsa-miR-577,
hsa-miR-578, hsa-miR-579-3p, hsa-miR-580-3p, hsa-miR-582-5p, hsa-miR-583, hsa-miR-584-5p, hsa-miR-585-5p, hsa-miR-586, hsa-miR-587, hsa-miR-588, hsa-miR-589-3p, hsa-miR-590-3p, hsa-miR-590-5p, hsa-miR-592, hsa-miR-593-3p, hsa-miR-593-5p, hsa-miR-595, hsa-miR-596, hsa-miR-597-3p, hsa-miR-597-5p, hsa-miR-599, hsa-miR-603, hsa-miR-604, hsa-miR-605-3p, hsa-miR-605-5p,
hsa-miR-606, hsa-miR-6069, hsa-miR-607, hsa-miR-6071, hsa-miR-6072, hsa-miR-6074, hsa-miR-6076, hsa-miR-6077, hsa-miR-6079, hsa-miR-608, hsa-miR-6081, hsa-miR-6082, hsa-miR-6083, hsa-miR-6084, hsa-miR-6086, hsa-miR-6088, hsa-miR-6089, hsa-miR-609, hsa-miR-6090, hsa-miR-610, hsa-miR-612, hsa-miR-6124, hsa-miR-6127, hsa-miR-6128, hsa-miR-6129,
hsa-miR-613, hsa-miR-6130, hsa-miR-6132, hsa-miR-6133, hsa-miR-6134, hsa-miR-615-3p, hsa-miR-615-5p, hsa-miR-616-3p, hsa-miR-6165, hsa-miR-618, hsa-miR-619-3p, hsa-miR-619-5p, hsa-miR-621, hsa-miR-623, hsa-miR-625-3p, hsa-miR-625-5p, hsa-miR-627-3p, hsa-miR-628-5p, hsa-miR-629-3p, hsa-miR-629-5p, hsa-miR-630, hsa-miR-631, hsa-miR-632, hsa-miR-634, hsa-miR-635,
hsa-miR-636, hsa-miR-637, hsa-miR-642a-5p, hsa-miR-644a, hsa-miR-645, hsa-miR-646, hsa-miR-6499-3p, hsa-miR-650, hsa-miR-6500-3p, hsa-miR-6500-5p, hsa-miR-6501-3p, hsa-miR-6502-5p, hsa-miR-6503-3p, hsa-miR-6503-5p, hsa-miR-6504-3p, hsa-miR-6505-3p, hsa-miR-6505-5p, hsa-miR-6506-5p, hsa-miR-6507-3p, hsa-miR-6507-5p, hsa-miR-6508-3p, hsa-miR-6509-3p, hsa-miR-651-3p, hsa-miR-651-5p, hsa-miR-6510-5p,
hsa-miR-6511a-5p, hsa-miR-6512-3p, hsa-miR-6513-3p, hsa-miR-6513-5p, hsa-miR-6514-3p, hsa-miR-6515-3p, hsa-miR-6515-5p, hsa-miR-6516-3p, hsa-miR-6516-5p, hsa-miR-652-3p, hsa-miR-653-3p, hsa-miR-654-3p, hsa-miR-654-5p, hsa-miR-655-5p, hsa-miR-656-3p, hsa-miR-658, hsa-miR-659-5p, hsa-miR-661, hsa-miR-663a, hsa-miR-663b, hsa-miR-664a-3p, hsa-miR-664b-3p, hsa-miR-665, hsa-miR-668-3p, hsa-miR-670-5p,
hsa-miR-671-5p, hsa-miR-6715a-3p, hsa-miR-6716-5p, hsa-miR-6718-5p, hsa-miR-6719-3p, hsa-miR-6720-5p, hsa-miR-6721-5p, hsa-miR-6722-3p, hsa-miR-6726-5p, hsa-miR-6727-3p, hsa-miR-6727-5p, hsa-miR-6728-3p, hsa-miR-6729-3p, hsa-miR-6730-3p, hsa-miR-6730-5p, hsa-miR-6731-5p, hsa-miR-6732-5p, hsa-miR-6733-5p, hsa-miR-6734-3p, hsa-miR-6734-5p, hsa-miR-6735-3p, hsa-miR-6735-5p, hsa-miR-6736-3p, hsa-miR-6736-5p, hsa-miR-6737-5p,
hsa-miR-6738-3p, hsa-miR-6738-5p, hsa-miR-6739-3p, hsa-miR-6739-5p, hsa-miR-6740-3p, hsa-miR-6740-5p, hsa-miR-6741-3p, hsa-miR-6741-5p, hsa-miR-6742-3p, hsa-miR-6744-3p, hsa-miR-6745, hsa-miR-6747-3p, hsa-miR-6747-5p, hsa-miR-6748-3p, hsa-miR-6749-3p, hsa-miR-675-3p, hsa-miR-675-5p, hsa-miR-6750-5p, hsa-miR-6751-3p, hsa-miR-6751-5p, hsa-miR-6752-3p, hsa-miR-6752-5p, hsa-miR-6754-5p, hsa-miR-6756-5p, hsa-miR-6758-5p,
hsa-miR-6759-3p, hsa-miR-676-5p, hsa-miR-6760-5p, hsa-miR-6761-5p, hsa-miR-6762-3p, hsa-miR-6763-5p, hsa-miR-6764-3p, hsa-miR-6765-3p, hsa-miR-6765-5p, hsa-miR-6766-5p, hsa-miR-6768-3p, hsa-miR-6768-5p, hsa-miR-6769a-3p, hsa-miR-6769a-5p, hsa-miR-6769b-3p, hsa-miR-6769b-5p, hsa-miR-6770-5p, hsa-miR-6771-3p, hsa-miR-6772-5p, hsa-miR-6774-5p, hsa-miR-6775-3p, hsa-miR-6775-5p, hsa-miR-6776-5p, hsa-miR-6778-3p, hsa-miR-6778-5p,
hsa-miR-6779-5p, hsa-miR-6780a-3p, hsa-miR-6780a-5p, hsa-miR-6780b-5p, hsa-miR-6781-5p, hsa-miR-6782-3p, hsa-miR-6782-5p, hsa-miR-6783-3p, hsa-miR-6783-5p, hsa-miR-6785-5p, hsa-miR-6787-3p, hsa-miR-6787-5p, hsa-miR-6788-5p, hsa-miR-6789-3p, hsa-miR-6790-5p, hsa-miR-6792-3p, hsa-miR-6794-3p, hsa-miR-6794-5p, hsa-miR-6795-5p, hsa-miR-6797-3p, hsa-miR-6797-5p, hsa-miR-6798-5p, hsa-miR-6799-3p, hsa-miR-6799-5p, hsa-miR-6800-3p,
hsa-miR-6801-3p, hsa-miR-6803-5p, hsa-miR-6804-5p, hsa-miR-6805-3p, hsa-miR-6805-5p, hsa-miR-6806-3p, hsa-miR-6807-3p, hsa-miR-6807-5p, hsa-miR-6808-5p, hsa-miR-6809-3p, hsa-miR-6809-5p, hsa-miR-6810-3p, hsa-miR-6811-3p, hsa-miR-6812-5p, hsa-miR-6814-5p, hsa-miR-6815-3p, hsa-miR-6816-5p, hsa-miR-6817-3p, hsa-miR-6817-5p, hsa-miR-6818-3p, hsa-miR-6818-5p, hsa-miR-6819-5p, hsa-miR-6821-5p, hsa-miR-6822-5p, hsa-miR-6823-5p,
hsa-miR-6824-3p, hsa-miR-6825-5p, hsa-miR-6828-3p, hsa-miR-6828-5p, hsa-miR-6829-5p, hsa-miR-6830-5p, hsa-miR-6831-5p, hsa-miR-6832-3p, hsa-miR-6833-3p, hsa-miR-6833-5p, hsa-miR-6834-5p, hsa-miR-6835-3p, hsa-miR-6836-5p, hsa-miR-6837-5p, hsa-miR-6838-5p, hsa-miR-6840-3p, hsa-miR-6840-5p, hsa-miR-6842-5p, hsa-miR-6843-3p, hsa-miR-6844, hsa-miR-6846-5p, hsa-miR-6847-3p, hsa-miR-6847-5p, hsa-miR-6848-3p, hsa-miR-6848-5p,
hsa-miR-6849-3p, hsa-miR-6849-5p, hsa-miR-6851-5p, hsa-miR-6852-5p, hsa-miR-6853-3p, hsa-miR-6854-3p, hsa-miR-6854-5p, hsa-miR-6855-3p, hsa-miR-6855-5p, hsa-miR-6856-3p, hsa-miR-6856-5p, hsa-miR-6857-3p, hsa-miR-6857-5p, hsa-miR-6858-3p, hsa-miR-6859-5p, hsa-miR-6860, hsa-miR-6861-3p, hsa-miR-6861-5p, hsa-miR-6864-5p, hsa-miR-6865-3p, hsa-miR-6866-3p, hsa-miR-6867-3p, hsa-miR-6867-5p, hsa-miR-6868-3p, hsa-miR-6869-3p,
hsa-miR-6869-5p, hsa-miR-6870-5p, hsa-miR-6871-3p, hsa-miR-6871-5p, hsa-miR-6872-3p, hsa-miR-6873-3p, hsa-miR-6873-5p, hsa-miR-6874-5p, hsa-miR-6875-3p, hsa-miR-6875-5p, hsa-miR-6877-5p, hsa-miR-6878-3p, hsa-miR-6878-5p, hsa-miR-6879-5p, hsa-miR-6880-5p, hsa-miR-6882-3p, hsa-miR-6882-5p, hsa-miR-6883-5p, hsa-miR-6884-3p, hsa-miR-6884-5p, hsa-miR-6885-3p, hsa-miR-6885-5p, hsa-miR-6887-3p, hsa-miR-6887-5p, hsa-miR-6890-3p,
hsa-miR-6890-5p, hsa-miR-6891-3p, hsa-miR-6891-5p, hsa-miR-6892-3p, hsa-miR-6893-3p, hsa-miR-6893-5p, hsa-miR-6894-5p, hsa-miR-6895-3p, hsa-miR-7-1-3p, hsa-miR-7-2-3p, hsa-miR-7-5p, hsa-miR-708-3p, hsa-miR-708-5p, hsa-miR-7106-5p, hsa-miR-7107-5p, hsa-miR-7108-3p, hsa-miR-7108-5p, hsa-miR-7109-5p, hsa-miR-7110-3p, hsa-miR-7110-5p, hsa-miR-7111-3p, hsa-miR-7111-5p, hsa-miR-7112-3p, hsa-miR-7113-5p, hsa-miR-7114-5p,
hsa-miR-7150, hsa-miR-7151-3p, hsa-miR-7151-5p, hsa-miR-7152-5p, hsa-miR-7154-3p, hsa-miR-7154-5p, hsa-miR-7156-3p, hsa-miR-7156-5p, hsa-miR-7157-5p, hsa-miR-7159-3p, hsa-miR-7159-5p, hsa-miR-7160-5p, hsa-miR-7161-3p, hsa-miR-7161-5p, hsa-miR-7162-3p, hsa-miR-744-5p, hsa-miR-7515, hsa-miR-758-5p, hsa-miR-759, hsa-miR-762, hsa-miR-765, hsa-miR-766-3p, hsa-miR-766-5p, hsa-miR-767-3p, hsa-miR-769-3p,
hsa-miR-7703, hsa-miR-7705, hsa-miR-7706, hsa-miR-7843-5p, hsa-miR-7844-5p, hsa-miR-7845-5p, hsa-miR-7847-3p, hsa-miR-7850-5p, hsa-miR-7851-3p, hsa-miR-7852-3p, hsa-miR-7853-5p, hsa-miR-7854-3p, hsa-miR-7855-5p, hsa-miR-7856-5p, hsa-miR-7973, hsa-miR-7976, hsa-miR-7977, hsa-miR-7978, hsa-miR-8054, hsa-miR-8059, hsa-miR-8060, hsa-miR-8061, hsa-miR-8063, hsa-miR-8064, hsa-miR-8066,
hsa-miR-8068, hsa-miR-8069, hsa-miR-8071, hsa-miR-8075, hsa-miR-8077, hsa-miR-8078, hsa-miR-8080, hsa-miR-8081, hsa-miR-8082, hsa-miR-8083, hsa-miR-8085, hsa-miR-8087, hsa-miR-8485, hsa-miR-873-5p, hsa-miR-874-3p, hsa-miR-875-3p, hsa-miR-875-5p, hsa-miR-876-3p, hsa-miR-877-3p, hsa-miR-877-5p, hsa-miR-885-3p, hsa-miR-885-5p, hsa-miR-887-5p, hsa-miR-889-3p, hsa-miR-891a-3p,
hsa-miR-891b, hsa-miR-892b, hsa-miR-892c-3p, hsa-miR-9-3p, hsa-miR-9-5p, hsa-miR-920, hsa-miR-924, hsa-miR-92a-1-5p, hsa-miR-92a-2-5p, hsa-miR-92a-3p, hsa-miR-92b-3p, hsa-miR-92b-5p, hsa-miR-93-3p, hsa-miR-93-5p, hsa-miR-935, hsa-miR-937-5p, hsa-miR-939-3p, hsa-miR-939-5p, hsa-miR-940, hsa-miR-941, hsa-miR-942-5p, hsa-miR-944, hsa-miR-95-3p, hsa-miR-95-5p, hsa-miR-9500,
hsa-miR-96-3p, hsa-miR-96-5p, hsa-miR-98-3p, hsa-miR-98-5p, hsa-miR-99a-5p, hsa-miR-99b-3p, hsa-miR-99b-5p
